sister chromatid biorientation (GO:0031134)
Homo sapiens, miEAA, GO Annotations indirect mature

microRNAs (51):
- hsa-miR-1-3p
- hsa-miR-100-5p
- hsa-miR-101-3p
- hsa-miR-106a-5p
- hsa-miR-106b-5p
- hsa-miR-1178-5p
- hsa-miR-1182
- hsa-miR-1258
- hsa-miR-130b-3p
- hsa-miR-132-3p
- hsa-miR-141-3p
- hsa-miR-149-5p
- hsa-miR-17-5p
- hsa-miR-192-5p
- hsa-miR-20a-5p
- hsa-miR-20b-5p
- hsa-miR-21-5p
- hsa-miR-212-3p
- hsa-miR-215-5p
- hsa-miR-221-3p
- hsa-miR-23b-3p
- hsa-miR-26a-5p
- hsa-miR-26b-5p
- hsa-miR-3152-3p
- hsa-miR-335-5p
- hsa-miR-3614-5p
- hsa-miR-378a-3p
- hsa-miR-3909
- hsa-miR-4318
- hsa-miR-4325
- hsa-miR-450b-3p
- hsa-miR-4693-5p
- hsa-miR-494-3p
- hsa-miR-5089-5p
- hsa-miR-519a-3p
- hsa-miR-519b-3p
- hsa-miR-519c-3p
- hsa-miR-519d-3p
- hsa-miR-526b-3p
- hsa-miR-590-5p
- hsa-miR-615-3p
- hsa-miR-6513-5p
- hsa-miR-6728-5p
- hsa-miR-675-5p
- hsa-miR-6852-3p
- hsa-miR-7-5p
- hsa-miR-769-3p
- hsa-miR-877-5p
- hsa-miR-892a
- hsa-miR-93-5p
- hsa-miR-99a-5p
